Organism: Homo sapiens
Source: miEAA, miRPathDB GO Biological process mature

microRNAs (50):
hsa-miR-199a-3p, hsa-miR-145-5p, hsa-miR-422a, hsa-miR-34b-5p, hsa-let-7g-3p, hsa-miR-4670-5p, hsa-miR-23a-3p, hsa-miR-29a-3p, hsa-miR-6838-5p, hsa-miR-429, hsa-miR-497-5p, hsa-miR-30a-3p, hsa-miR-34a-5p, hsa-miR-31-5p, hsa-miR-1-3p, hsa-miR-200a-3p, hsa-miR-146a-5p, hsa-miR-29b-3p, hsa-miR-378a-3p, hsa-miR-200c-3p, hsa-miR-124-3p, hsa-miR-503-3p, hsa-miR-29c-3p, hsa-miR-205-5p, hsa-miR-214-3p,
hsa-miR-22-3p, hsa-miR-451a, hsa-miR-15a-5p, hsa-miR-6716-3p, hsa-miR-424-5p, hsa-miR-155-5p, hsa-miR-625-3p, hsa-miR-203a-3p, hsa-miR-21-5p, hsa-miR-218-5p, hsa-miR-199a-5p, hsa-miR-206, hsa-miR-34c-5p, hsa-miR-506-3p, hsa-miR-15b-5p, hsa-miR-125a-5p, hsa-miR-200b-3p, hsa-miR-126-3p, hsa-miR-146b-5p, hsa-miR-16-5p, hsa-miR-187-3p, hsa-miR-9-5p, hsa-miR-195-5p, hsa-miR-127-3p, hsa-miR-27a-5p

microRNA set: positive regulation of cell adhesion
